Organism: Macaca mulatta
Source: Gene Ontology annotations
Aspect: biological process
Evidence codes: IEA electronic annotation

Genes annotated directly (2):
- ZFP36 (ZFP36 ring finger protein): involved in, IEA
- ZFP36L1 (ZFP36 ring finger protein like 1): involved in, IEA

Further genes annotated to more specific terms (4):
- GSN (gelsolin)
- PIAS4 (protein inhibitor of activated STAT 4)
- SERPINB13 (serpin family B member 13)
- SFRP4 (secreted frizzled related protein 4)

GO term: regulation of keratinocyte apoptotic process
Any process that modulates the frequency, rate or extent of keratinocyte apoptotic process.
Identifier: GO:1902172
Parent terms: is a regulation of epithelial cell apoptotic process
Regulates: regulates keratinocyte apoptotic process
Child terms with annotated genes: negative regulation of keratinocyte apoptotic process (1); positive regulation of keratinocyte apoptotic process (3)
